Organism: Homo sapiens
Source: DisGeNET, all sources
Class: Disease or Syndrome

Score below 0.1, mostly text-mined (6):
- EPO (erythropoietin)
- CDA (cytidine deaminase)
- WNT1 (Wnt family member 1)
- INTS1 (integrator complex subunit 1)
- CDAN1 (codanin 1)
- RN7SL263P (RNA, 7SL, cytoplasmic 263, pseudogene)

Disease: Transfusion dependent anaemia
UMLS: C3666003
